NDUFA10
Homo sapiens, miEAA, NPInter mature

microRNAs (28):
- hsa-miR-1248
- hsa-miR-520c-3p
- hsa-miR-520d-3p
- hsa-miR-4256
- hsa-miR-136-3p
- hsa-miR-520a-3p
- hsa-miR-1236-3p
- hsa-miR-518e-3p
- hsa-miR-520e-3p
- hsa-miR-885-3p
- hsa-miR-618
- hsa-miR-302c-3p
- hsa-miR-665
- hsa-miR-5590-3p
- hsa-miR-302b-3p
- hsa-miR-660-5p
- hsa-miR-424-5p
- hsa-miR-9-3p
- hsa-miR-652-3p
- hsa-miR-3163
- hsa-miR-129-2-3p
- hsa-miR-3134
- hsa-miR-615-3p
- hsa-miR-520b-3p
- hsa-miR-2054
- hsa-miR-556-3p
- hsa-miR-448
- hsa-miR-1246
